PMC3712200-584604.f1.pdf-47-MYPOP MYPOP
Homo sapiens, Enrichr library Rummagene transcription factors

Study: PMC3712200
Set type: gene sets mined from supplementary tables of open-access papers
Resource: https://rummagene.com/

Genes (78):
MOCS1, MAPKAPK3, APBA2, APEX1, GNG2, MYBL2, WASHC2C, KCTD14, GAREM1, CCDC125, RGS9BP, B4GALNT1, ADPRH, AVIL, VPS35L, RTN4RL1, SLC3A1, PLA2G2E, GMPS, ANO7, MYB, GPS2, ELAC1, LRRIQ3, ZNF703,
ANKAR, HSPA8, MYOM2, YPEL4, ARHGEF10L, PRMT7, DDX28, SURF1, POC1A, ZNF324, RCOR2, RNFT2, PSME3IP1, TMEM86B, GYS1, ORC3, WASHC2A, PALM, KRABD3, G6PD, SEPTIN5, CDCA7L, COMMD7, PRODH, IRF2BP2,
ZNF324B, HOXC6, CDC123, SRD5A1, MGAT3, ZNF397, PNPO, MMACHC, MCRS1, SEC14L4, NSDHL, PGAP2, KPRP, NELFCD, AK8, MRPL20, MROH7, ACD, PAOX, B4GALT7, EXOC4, MTHFD1, TET1, RNF222, KBTBD7,
PGM2, GTF2A1, OLFM1
